Organism: Mus musculus
Source: miEAA, miRWalk GO mature

microRNAs (2):
- mmu-miR-190a-5p
- mmu-miR-340-5p

microRNA set: GO0017025 tbp class protein binding
